Organism: Homo sapiens
Source: miEAA, miRPathDB GO Molecular function mature

microRNAs (2):
hsa-miR-548ad-3p, hsa-miR-424-3p

microRNA set: extracellular ligand-gated ion channel activity
